single-stranded DNA helicase activity
Candida parapsilosis CDC317, Gene Ontology annotations

Catalysis of the reaction: ATP + H2O = ADP + phosphate, in the presence of single-stranded DNA; drives the unwinding of a DNA helix.

Identifier: GO:0017116
Synonyms: single-stranded DNA-dependent ATP-dependent DNA helicase activity; single-stranded DNA-dependent ATPase activity; ssDNA-dependent ATP-dependent DNA helicase activity; ssDNA-dependent ATPase activity
Parent terms: is a DNA helicase activity
Child terms with annotated genes: single-stranded 3'-5' DNA helicase activity (3)
Aspect: molecular function
Evidence codes: IEA electronic annotation

Genes annotated directly (2):
- DNA2 (bifunctional ATP-dependent DNA helicase/ssDNA endodeoxyribonuclease): enables, IEA
- PIF1 (DNA helicase): enables, IEA

Further genes annotated to more specific terms (3):
- CDC47 (DNA replication licensing factor MCM7)
- CDC54 (MCM DNA helicase complex subunit)
- MCM6 (MCM DNA helicase complex subunit)
